# hsa-miR-3676

Organism: Homo sapiens
Source: Enrichr library TargetScan microRNA 2017
Set type: predicted targets of a microRNA
Resource: http://www.targetscan.org/

Genes (627):
A1CF, AAK1, ABCC1, ABITRAM, ACBD4, ADAM12, ADAMTS14, ADAMTS5, ADAMTSL3, ADARB2, ADCY1, ADGRA1, ADGRA2, ADGRL4, AFAP1, AGK, AGPAT4, AKAP17A, AMMECR1, ANAPC2, ANKDD1A, ANKRD11, ANKRD17, ANKRD46, ANKRD52,
ANTXR2, ANXA2, ANXA8, ANXA8L1, APOOL, AQP8, ARFIP2, ARHGAP11A, ARHGAP44, ARL5A, ARRDC4, ARSD, ASB7, ATF7, ATP11A, ATP4B, ATP6V1E1, ATRNL1, ATXN1, ATXN7, B3GNT5, BAZ2A, BCAS1, BEND3, BHLHE41,
BICD1, BMP6, BMPR2, BORCS8, BPI, BRI3, BRI3BP, BTBD7, BUB3, C1orf159, C6orf89, C8orf34, CACNA1C, CACNG8, CACUL1, CALCOCO2, CALN1, CAMK2A, CAVIN1, CCDC93, CCN1, CCN3, CCNJL, CCSER2, CD47,
CD93, CDC50B, CEBPA, CEBPG, CEP15, CHD2, CHEK2, CHERP, CHL1, CHN1, CHSY1, CIMAP3, CIPC, CIT, CLEC16A, CLPTM1L, CMKLR1, CNNM2, COG5, COL5A1, COPS2, CPAP, CPEB1, CPLX2, CREB1,
CREB3L1, CSDE1, CSMD1, CSRNP2, CTCFL, CTNND2, CTTNBP2NL, CYLD, DBNDD1, DBP, DCAF10, DCANP1, DCP2, DDHD1, DDX19A, DENND11, DFFB, DHCR24, DIP2A, DIS3L2, DLC1, DLGAP2, DMD, DMP1, DNAJB8,
DNAJB9, DPH3, DPP4, DPY19L3, DPYSL3, DSCC1, DST, DUOXA1, DUSP3, DYNC1LI2, EDEM3, EEF2K, EFR3B, EIF2AK1, EIF2B1, EIF2S3, EIF5AL1, EMC7, ENDOD1, ENPP5, ENTPD7, EP400, EPB41L5, EPC2, EPHA8,
ERI1, ERLEC1, ERVFRD-1, EVC, EVI2A, EYA4, FAM114A2, FAM124A, FAM149B1, FAM161A, FAM168B, FAM181B, FAM20C, FBXO10, FBXO33, FBXO40, FCGRT, FEZ1, FGD6, FHL1, FIBIN, FKBP14, FLRT2, FLVCR2, FMNL2,
FOXD4, FOXD4L1, FOXD4L3, FOXD4L4, FOXD4L5, FOXD4L6, FOXP1, FOXP4, FRA10AC1, FRMD8, FSTL4, FXR1, FZR1, GABBR2, GALNT9, GALP, GATA4, GDAP1L1, GIT2, GK5, GLUL, GNAZ, GNG2, GNL1, GNL3L,
GNPNAT1, GOLGA1, GP5, GPA33, GPAT4, GPC6, GPHRA, GPHRB, GPR146, GPSM2, GREM2, GRHL2, GRIA1, GRIN2A, GRM5, GSE1, GSK3B, GSTM2, GTPBP4, GXYLT1, HAP1, HECTD4, HGSNAT, HMBOX1, HMGB3,
HOMER2, HORMAD2, HOXB3, HS3ST3A1, HTR2C, HYCC1, IFT80, IGF1R, IGF2, IGFBP1, IGSF5, IKZF1, IL18R1, IL33R, IL7, INF2, INHBC, INSR, INTU, IQCE, IQSEC3, IRF4, IRX2, ITPR2, JAG1,
JAZF1, JCAD, JUNB, KATNIP, KAZN, KBTBD11, KCMF1, KCNE3, KCNJ5-AS1, KCNK1, KIAA0319, KIAA0930, KIAA1328, KIF21B, KLF1, KRAS, KRI1, KSR2, LAMC2, LCP2, LDLRAD4, LDLRAP1, LIFR, LIN28B, LINC02693,
LMBR1, LMF2, LONRF1, LPAR1, LPIN1, LPP, LRPAP1, LRRC8C, LRRFIP1, LRTOMT, LYVE1, MAB21L1, MAB21L3, MACF1, MAF, MAGEB10, MAP4K2, MAP9, MAPK9, MARK2, MATN1, MAU2, MCMDC2, MDM4, MEF2A,
MEF2D, MEGF6, MEIS3, METTL16, METTL2A, METTL2B, MEX3A, MEX3D, MGAT4A, MID1, MINAR1, MKI67, MKRN1, MMACHC, MMGT1, MMP16, MRAS, MRO, MRPL15, MT-TP, MTCH1, MTHFR, MTHFS, MTMR3, MTUS2,
MUC20, MXD1, MYCT1, MYO10, MYO16, MYORG, NAA38, NADK2, NAMPT, NANOS1, NAP1L5, NAPRT, NBEA, NCAPD3, NCS1, NDC1, NDUFA11, NEGR1, NETO1, NFATC1, NFATC4, NFIX, NIPA1, NPR3, NPSR1,
NR2C1, NSD2, NSL1, NSMCE3, NTAQ1, NUAK1, NUDT16, NUP50, NXT2, OPN3, OSBPL2, P2RY13, P4HA1, PALM2AKAP2, PAN2, PAQR6, PARD3B, PARVA, PCDHA1, PCDHA10, PCDHA11, PCDHA12, PCDHA13, PCDHA2, PCDHA3,
PCDHA4, PCDHA5, PCDHA6, PCDHA7, PCDHA8, PCDHA9, PCDHAC1, PCDHAC2, PCGF5, PCTP, PCYOX1, PCYT2, PDIA4, PDLIM3, PDP2, PDPR, PDZRN3, PEA15, PET117, PGAP2, PHF13, PHF20, PHF24, PHLDA1, PI15,
PI4KB, PIKFYVE, PINK1, PITPNB, PKN2, PLAC4, PLAG1, PLCB4, PLEKHG1, PLEKHM3, PLIN4, PLXNA4, PMEPA1, PMP22, PNMA1, PNPLA4, POLI, POLR1F, POLR3F, PPARA, PPARGC1A, PPARGC1B, PPP1CB, PPP1R12C, PPP1R9A,
PPP2R5C, PRDM16, PRDM8, PRKAA2, PRKD1, PRKN, PRMT2, PROCR, PRRT3, PTCH1, PTGR3, PTK6, PTPN1, PTPN14, PUM1, PUM2, PXMP4, QKI, QPCT, RAB12, RAB22A, RAB40B, RAB6A, RABGAP1, RADX,
RALGAPB, RAPH1, RASL10A, RASSF4, RBBP6, RBM22, RBMS3, RCN1, RFX2, RHBDD1, RHO, RIC3, RIIAD1, RING1, RND2, RNF141, ROR1, RPTOR, RRP1B, RSPO1, RTL10, RUNX2, RYR2, SAMD12, SAR1A,
SCCPDH, SCD, SEC14L5, SEMA4B, SEMA5A, SEPTIN14, SEPTIN8, SERPINA4, SERPINB9, SF1, SF3A1, SFRP4, SGMS2, SH3RF3, SHB, SHC3, SHOX2, SHROOM3, SIRPB1, SLC12A8, SLC16A14, SLC17A4, SLC17A6, SLC22A3, SLC5A12,
SLC8A3, SMAD3, SMARCC2, SMPD3, SNED1, SNTB1, SNX10, SOX8, SPAG6, SPATA33, SPRY3, SPRY4, SREK1IP1, SRGAP3, SRM, SRSF8, SSH1, SSR1, ST20-MTHFS, ST8SIA3, ST8SIA4, STARD5, STAU2, STK11, STK4,
STMP1, STS, STX11, STXBP1, SULT2B1, SYN3, SYNJ2BP, SYT12, SYT6, TACSTD2, TAF4, TAF5L, TAPBP, TBC1D22A, TCL1A, TCTA, TDP1, TEC, TENM1, TENM2, TEX30, TFAP2A, TGFB2, TGOLN2, THAP3,
THEM4, TLN2, TMC8, TMCC3, TMEM120B, TMEM14EP, TMEM184A, TMEM268, TMEM43, TMEM51, TMSB4Y, TMTC2, TNFRSF9, TNKS, TNNI1, TNS3, TOR1B, TRAF7, TRAPPC13, TRIM59, TRIM67, TSC1, TSPAN17, TTPA, TXNDC5,
TXNRD1, UBE2K, UBE2QL1, UBE2R2, UBE4B, UCN2, UFSP2, UGT2A1, UGT2A2, UPF3A, USB1, USP31, UTP25, VSIG1, VSX2, WASL, WDR4, WDR5B, WIPI2, WWC3, XIAP, XTBD1, YTHDF1, ZAR1, ZBTB24,
ZBTB34, ZBTB39, ZC3H14, ZDHHC13, ZFHX4, ZFYVE1, ZHX3, ZMPSTE24, ZMYND10, ZNF202, ZNF251, ZNF280D, ZNF287, ZNF33A, ZNF395, ZNF430, ZNF514, ZNF518B, ZNF528, ZNF540, ZNF544, ZNF558, ZNF581, ZNF662, ZNF704,
ZNF81, ZZEF1
